Organism: Bos taurus
Source: Gene Ontology annotations
Aspect: molecular function
Evidence codes: IBA biological aspect of ancestor

Genes annotated directly (1):
- ATG7 (autophagy related 7): enables, IBA

GO term: Atg12 activating enzyme activity
Catalysis of the activation of the small ubiquitin-related modifier APG12, through the formation of an ATP-dependent high-energy thiolester bond.
Identifier: GO:0019778
Parent terms: is a ubiquitin-like modifier activating enzyme activity
